# PROPYLPARABEN

Organism: Homo sapiens
Source: DGIdb

Targets (5):
- ALDH1A1 (aldehyde dehydrogenase 1 family member A1): DTC
- AR (androgen receptor): DTC
- ESR1 (estrogen receptor 1): DTC
- NFE2L2 (NFE2 like bZIP transcription factor 2): DTC
- PPARG (peroxisome proliferator activated receptor gamma): DTC
